Organism: Xenopus tropicalis
Source: Gene Ontology annotations
Aspect: molecular function
Evidence codes: IBA biological aspect of ancestor; IEA electronic annotation; ISS sequence or structural similarity

Genes annotated directly (5):
- rita1: enables, IEA; IBA
- agbl5 (AGBL carboxypeptidase 5): enables, ISS; IBA
- tppp3: enables, IEA; ISS; IBA
- agtpbp1 (ATP/GTP binding carboxypeptidase 1): enables, ISS; IBA
- ift81 (intraflagellar transport 81): enables, IEA; IBA

Genes annotated directly: enables, IEA (6):
tbcc, ckap5, map4, cacybp, map2, mapt

Genes annotated directly: enables, IBA (20):
ttll11, ttll5, stmn2, ttll4, ttll7, ttll9, bend5, picalm, stmn4, stmn1, ncald, tcp10l2, agbl2, tbca, agbl3, stmn3, ttll13, dlec1, ttll1, ttll2

Further genes annotated to more specific terms (198):
abraxas1 abraxas2 apc apc2 bloc1s2 camsap1 camsap2 camsap3 ccdc181 ccdc187 ccdc66 ccdc69 ccdc88a ccdc88b ccdc88c ccser2 cdk5rap2 cenpe cenpf cep350 cep44 cep57 cep57l1 cep70 cfap157
cgn clasp1 clip1 clip2 clip3 clip4 cript dctn1 dcx dlgap5 dnah10 dnai7 dnal1 dnm1 dnm1l dnm2 dnm3 drc4 drg1 dst efhc1 eml1 eml3 eml4 eml5
eml6 fmn1 fmn2 fmr1 fsd1 gas2 gas2l1 gas2l2 gas2l3 gtse1 haus4 haus6 haus7 hook1 hook2 hook3 ift74 itf54 jakmip1 jakmip2 jakmip3 jmy katna1 katnal1 katnal2
katnb1 katnbl1 kif11 kif13a kif13b kif14 kif14l kif15 kif16b kif17 kif18a kif18b kif19 kif19l kif1a kif1b kif1c kif20a kif20b kif21a kif21b kif22 kif23 kif24 kif26a
kif26b kif27 kif28 kif2a kif2c kif3a kif3b kif3c kif4a kif5a kif5b kif5c kif6 kif7 kif9 kifc1 kifc2 kifc3 LOC100485551 LOC100490157 LOC100490298 LOC100490836 LOC100491511 LOC100494653 LOC100495047
LOC100497128 LOC101731882 LOC105946701 LOC108648793 LOC108648901 LOC116407755 LOC116407776 macf1 map10 map1a map1b map1lc3a map1lc3b map1s map6 map9 mapre1 mapre2 mapre3 mast2 mid1 mid2 mtcl1 mtrr mtus1
mtus2 mx1 ndc80 nde1 ndel1 nedd1 numa1 nusap1 opa1 prc1 prc1.2 reep1 reep2 reep3 reep4 rgs14 rmdn1 rmdn2 rmdn3 saxo2 saxo6 ska1 ska2 ska3 spag8
spast spata4 spef1 spire1 spire2 stard9 tbcb tbcd togaram1 togaram2 tpgs1 trappc14 trim36 tubgcp2 tubgcp3 tubgcp4 tubgcp5 tubgcp6 vapb washc1 wdr90 XB5953084 znf207

GO term: tubulin binding
Binding to monomeric or multimeric forms of tubulin, including microtubules.
Identifier: GO:0015631
Parent terms: is a cytoskeletal protein binding
Child terms with annotated genes: microtubule binding (192); alpha-tubulin binding (6); gamma-tubulin binding (11); beta-tubulin binding (6)
